protein retention in Golgi apparatus
Dictyostelium discoideum, Gene Ontology annotations

The retention of proteins within the Golgi apparatus. Golgi-localized carbohydrate-modifying enzymes have a short N-terminal domain that faces the cytosol, a single transmembrane alpha helix, and a large C-terminal domain that faces the Golgi lumen and that contains the catalytic site. How the membrane-spanning alpha helix in a Golgi enzyme causes its localization and prevents its movement to the plasma membrane is not known.

Identifier: GO:0045053
Synonyms: protein-Golgi retention; retention of protein in Golgi
Parent terms: is a maintenance of protein location in cell; part of protein localization to Golgi apparatus
Aspect: biological process
Evidence codes: IBA biological aspect of ancestor; ISS sequence or structural similarity

Genes annotated directly (1):
- cog7 (oligomeric Golgi complex component): involved in, IBA

Genes annotated directly: acts upstream of or within, ISS (4):
- vps26 (vacuolar protein sorting-associated protein 26)
- vps5 (Phox domain-containing protein)
- vps15 (VPS15 family protein kinase)
- vps35 (vacuolar sorting protein 35)
